Organism: Homo sapiens
Source: Harmonizome dataset Pathway Commons Protein-Protein Interactions
Set type: interacting protein
Association: protein-protein associations from low-throughput or high-throughput protein-protein interaction data
Measurement: association by data aggregation

Genes (493):
ABR, ACAP2, ACOT11, ACTN4, ADAM10, ADRM1, AGK, AHNAK, AIDA, AKT1S1, ANKRD11, ANXA1, ANXA11, ANXA2, ANXA3, ANXA4, ANXA5, ANXA6, ANXA7, ANXA9, AP1G1, AP1M2, AP2A1, AP2B1, AP3D1,
ARAP1, ARCN1, ARF1, ARF4, ARHGAP35, ARHGAP8, ARHGEF10L, ARL1, ARL2, ARL6IP1, ARL8A, ASAH1, ASPSCR1, ATG5, ATG7, ATM, ATP6V0C, ATP6V0D1, ATP6V1A, ATP6V1B2, ATP6V1C1, ATP6V1C2, ATP6V1D, ATP6V1E1, ATP6V1G1,
ATP6V1H, BAZ1A, BAZ1B, BCAP29, BCAP31, BCCIP, BET1, BIN1, BLOC1S5, BLOC1S6, CAB39, CACYBP, CADPS2, CALR, CANX, CASK, CCDC50, CCND1, CDC42, CDC42BPB, CDC5L, CDIPT, CDK1, CDK4, CDK5,
CELSR3, CENPV, CFL1, CHD3, CHD4, CHMP1A, CHMP1B, CHMP2A, CHMP5, CHP1, CISD2, CKAP5, CLTA, CLTC, CNN2, CNPY3, COG3, COG4, COMMD3, COPB1, COPB2, COPE, COPG1, COPZ1, CORO1B,
CPNE1, CPNE3, CRMP1, CSNK1A1, CSNK2A2, CTNNB1, CTNND1, CUL1, DCTN2, DCTN3, DGKK, DGKQ, DIAPH1, DIDO1, DNM2, DNMBP, DOCK1, DOCK5, DOCK6, DST, DUSP3, DYNC1H1, DYNC1I2, DYNC1LI2, ECSIT,
EHD1, EHD4, EIF2B1, EIF2B2, EIF2B3, EIF2B4, EIF2B5, EIF2D, ELMO3, EPB41L2, EPHA2, EPS8, EPS8L2, EPS8L3, ERGIC1, ERGIC3, ERLIN1, ERLIN2, EXOC1, EXOC2, EXOC3, EXOC4, EXOC5, EXOC6, EXOC7,
EXOC8, FAF1, FARSB, FGD4, FLNB, FLOT1, FNBP1L, FRMPD3, GAA, GANAB, GART, GBF1, GDI2, GIGYF2, GLYR1, GNA11, GNAI1, GNAI2, GNAI3, GNAS, GNB1, GOLIM4, GOLPH3, GOPC, GOSR1,
GOSR2, GPRC5A, GRB2, GRIPAP1, GSK3B, HCFC1, HGS, HLA-C, HOOK1, HSPA1B, HTT, IGHG1, ILKAP, INTS13, IPCEF1, IQGAP1, IQGAP2, IQGAP3, IST1, JAK1, JMJD6, KIF1A, KIF20B, KIF2A, KIF4A,
KIF5B, KIFC1, KLC1, KLC2, KLC4, LAMP1, LGMN, LGR5, LIN7C, LMO7, LRCH4, LRP10, MAD2L1, MAP2K3, MAP2K4, MAPK1, MAPK14, MAPK3, MAPK7, MAPK8, MAPK8IP3, MAPKAPK3, MAPRE1, MARK2, MCM2,
MOSPD2, MTOR, MVP, MYH9, MYO7B, MYOF, NAPG, NCAPG, NIBAN2, NPM1, NRAS, NRBP1, NSF, NSMCE3, NUCLEOLIN, NUDC, NUP50, OSBP, OSBPL10, OTUD6B, PACSIN2, PAICS, PARP1, PDCD4, PDCD6,
PDCD6IP, PDS5A, PDS5B, PGAM5, PHB1, PHB2, PIK3C2B, PIK3R1, PIN1, PITPNA, PITPNB, PKN2, PLA2G4A, PLA2G4B, PLEC, PLEK2, PLEKHA2, PLEKHA5, PLEKHA7, PLEKHF2, PLEKHG3, PLEKHH1, PLIN3, PLOD2, PLS1,
PPM1A, PPP1CA, PPP1CB, PPP1R7, PPP1R9B, PPP2CA, PPP2R5C, PPP4R3A, PPP5C, PRAF2, PRKAB1, PRKAG1, PRKAR2A, PRKCD, PRKDC, PSEN1, PTK2, PTP4A1, PTPN1, RAB10, RAB11B, RAB13, RAB14, RAB17, RAB18,
RAB19, RAB1A, RAB21, RAB23, RAB2A, RAB33B, RAB35, RAB3GAP1, RAB43, RAB5A, RAB5B, RAB5C, RAB6A, RAB7A, RAB8A, RAB9A, RABAC1, RABEP1, RABL3, RABL6, RAC1, RACGAP1, RACK1, RALA, RALB,
RAN, RANBP1, RANBP17, RANBP3, RANGAP1, RAP1A, RAP1GDS1, RAP2B, RAPGEF4, RASL11A, RBX1, RHEB, RHOA, RHOT1, RHOT2, RIF1, RIMS1, RINT1, RMC1, RMND1, RPS6KA5, RRAS2, RSF1, RSU1, RTN3,
SACM1L, SAR1A, SCAMP1, SCAMP2, SCAMP3, SCARB2, SCFD1, SCFD2, SCP2, SDF4, SEC22B, SEC23A, SEC31A, SEC61A1, SEC61B, SEL1L, SEPTIN10, SEPTIN11, SEPTIN14, SEPTIN2, SEPTIN7, SEPTIN8, SEPTIN9, SET, SFT2D3,
SGK3, SHB, SIGMAR1, SKP1, SLC25A33, SLC30A9, SMAD2, SMAD4, SMC1A, SMC2, SMC3, SMC4, SNAP23, SNF8, SNPH, SNX1, SNX12, SNX13, SNX14, SNX2, SNX3, SNX4, SNX5, SPECC1L, SPTBN1,
STAG1, STAM, STAMBPL1, STARD10, STARD5, STAT1, STAT3, STEAP3, STOML2, STX12, STX16, STX17, STX18, STX3, STX4, STX5, STXBP2, STXBP3, SUPT5H, SYK, SYNE2, SYNJ2BP, TAGLN2, TAP1, TAP2,
TBC1D4, TEC, TFRC, TJP1, TJP2, TLN1, TLN2, TM9SF1, TMED10, TNFAIP8, TOM1, TP53BP2, TPX2, TRAPPC3, TRAPPC4, TRIM24, TRIM28, TRRAP, TXLNA, TXLNG, UBC, UCHL3, UHRF1, ULK3, UNC93B1,
URGCP, USE1, USH1C, USP8, USP9X, VAC14, VAMP3, VAMP7, VAMP8, VAPA, VAPB, VASP, VAV2, VIPAS39, VPS16, VPS18, VPS25, VPS26A, VPS28, VPS29, VPS33A, VPS33B, VPS35, VPS36, VPS37B,
VPS4A, VPS4B, VPS51, VTA1, VTI1A, WASF2, WASHC2A, WASL, XPO4, XPO7, XPOT, XRCC6, ZFPL1, ZFYVE1, ZRANB2, ZW10, ZWILCH, ZWINT

Gene set: SWAP70
SWAP switching B-cell complex 70kDa subunit.  (NCBI Entrez Gene Database, 23075)
Link: http://www.ncbi.nlm.nih.gov/gene/23075
